# NOL6

Organism: Homo sapiens
Source: Enrichr library BioPlex 2017
Set type: proteins that physically interact with the named protein or belong to its complex
Resource: http://bioplex.hms.harvard.edu/

Genes (11):
- WDR46 (WD repeat domain 46)
- MECP2 (methyl-CpG binding protein 2)
- RSBN1 (round spermatid basic protein 1)
- ZBTB48 (zinc finger and BTB domain containing 48)
- IKZF5 (IKAROS family zinc finger 5)
- ZNF512 (zinc finger protein 512)
- RRP7A (ribosomal RNA processing 7 homolog A)
- RPL18A (ribosomal protein L18a)
- NAP1L5 (nucleosome assembly protein 1 like 5)
- ZFC3H1 (zinc finger C3H1-type containing)
- RRP8 (ribosomal RNA processing 8)
